Kallmann syndrome
Homo sapiens, Orphanet rare diseases and associated genes

Kallmann syndrome (KS) is a developmental genetic disorder characterized by the association of congenital hypogonadotropic hypogonadism (CHH) due to gonadotropin-releasing hormone (GnRH) deficiency, and anosmia or hyposmia (with hypoplasia or aplasia of the olfactory bulbs).

Identifier: ORPHA:478
Parent terms: is a Isolated congenital hypogonadotropic hypogonadism

Associated genes (22):
- DCC (DCC netrin 1 receptor): disease-causing germline mutation(s) (loss of function), PMID:29202173
- ANOS1 (anosmin 1): disease-causing germline mutation(s) (loss of function), PMID:21168128
- SOX10 (SRY-box transcription factor 10): disease-causing germline mutation(s) (loss of function), PMID:23643381
- IL17RD (interleukin 17 receptor D): disease-causing germline mutation(s), PMID:23643382
- HESX1 (HESX homeobox 1): disease-causing germline mutation(s), PMID:23465708
- FGF8 (fibroblast growth factor 8): disease-causing germline mutation(s) (loss of function), PMID:18596921 PMID:20463092
- FGF17 (fibroblast growth factor 17): disease-causing germline mutation(s), PMID:23643382
- NDNF (neuron derived neurotrophic factor): disease-causing germline mutation(s), PMID:31883645
- FEZF1 (FEZ family zinc finger 1): disease-causing germline mutation(s) (loss of function), PMID:25192046
- SPRY4 (sprouty RTK signaling antagonist 4): disease-causing germline mutation(s), PMID:23643382
- FGFR1 (fibroblast growth factor receptor 1): disease-causing germline mutation(s) (loss of function), PMID:17235395
- EMX2 (empty spiracles homeobox 2): disease-causing germline mutation(s), PMID:41765865
- WDR11 (WD repeat domain 11): disease-causing germline mutation(s), PMID:20887964
- CHD7 (chromodomain helicase DNA binding protein 7): disease-causing germline mutation(s), PMID:18834967
- SEMA3A (semaphorin 3A): disease-causing germline mutation(s) (loss of function), PMID:22416012
- TACR3 (tachykinin receptor 3): disease-causing germline mutation(s), PMID:23643382 PMID:19079066
- DUSP6 (dual specificity phosphatase 6): disease-causing germline mutation(s), PMID:23643382
- FLRT3 (fibronectin leucine rich transmembrane protein 3): disease-causing germline mutation(s), PMID:23643382
- HS6ST1 (heparan sulfate 6-O-sulfotransferase 1): disease-causing germline mutation(s) (loss of function), PMID:21700882 PMID:23997646
- PROK2 (prokineticin 2): disease-causing germline mutation(s) (loss of function), PMID:18682503
- PROKR2 (prokineticin receptor 2): disease-causing germline mutation(s) (loss of function), PMID:18682503
- CCDC141 (coiled-coil domain containing 141): disease-causing germline mutation(s), PMID:28324054 | major susceptibility factor, PMID:28324054
